microRNA set: SERINC3
Species: Homo sapiens
Database: miEAA, miRTarBase mature

microRNAs (48):
- hsa-miR-10a-3p
- hsa-miR-130a-3p
- hsa-miR-130a-5p
- hsa-miR-130b-3p
- hsa-miR-140-3p
- hsa-miR-150-5p
- hsa-miR-19a-3p
- hsa-miR-19b-3p
- hsa-miR-204-5p
- hsa-miR-205-5p
- hsa-miR-211-5p
- hsa-miR-218-5p
- hsa-miR-23a-3p
- hsa-miR-23b-3p
- hsa-miR-23c
- hsa-miR-301a-3p
- hsa-miR-301b-3p
- hsa-miR-345-5p
- hsa-miR-3666
- hsa-miR-376a-3p
- hsa-miR-376b-3p
- hsa-miR-383-3p
- hsa-miR-4274
- hsa-miR-4295
- hsa-miR-4517
- hsa-miR-4524b-3p
- hsa-miR-4528
- hsa-miR-454-3p
- hsa-miR-4645-3p
- hsa-miR-4671-3p
- hsa-miR-4717-3p
- hsa-miR-4724-3p
- hsa-miR-4760-3p
- hsa-miR-497-3p
- hsa-miR-545-5p
- hsa-miR-579-3p
- hsa-miR-586
- hsa-miR-615-3p
- hsa-miR-622
- hsa-miR-653-5p
- hsa-miR-664b-3p
- hsa-miR-6736-3p
- hsa-miR-6776-3p
- hsa-miR-6814-5p
- hsa-miR-6819-3p
- hsa-miR-6844
- hsa-miR-6877-3p
- hsa-miR-7109-3p
